Organism: Homo sapiens
Source: Harmonizome dataset GAD Gene-Disease Associations
Set type: disease
Association: gene-disease associations curated from genetic association studies
Measurement: genetic association by data aggregation from genome-wide association and other genetic association studies

Genes (7):
- APC (APC regulator of Wnt signaling pathway)
- APEX1 (apurinic/apyrimidinic endodeoxyribonuclease 1)
- MSH2 (mutS homolog 2)
- MSH6 (mutS homolog 6)
- MUTYH (mutY DNA glycosylase)
- NUDT1 (nudix hydrolase 1)
- OGG1 (8-oxoguanine DNA glycosylase)

Gene list: adenomatous polyposis coli
